Disease: non-syndromic X-linked intellectual disability 93
Species: Rattus norvegicus
Database: Rat Genome Database disease ontology annotations
Description: A non-syndromic X-linked intellectual disability characterized by mild to moderate intellectual disability and macrocephaly that has material basis in hemizygous mutation in the BRWD3 gene on chromosome Xq21.1.
Identifier: DOID:0112045
Synonyms: BRWD3-related condition; BRWD3-related disorder; INTELLECTUAL DISABILITY, X-LINKED 93; MRX93; XLID93; X-linked intellectual developmental disorder 93
Parent terms: is a non-syndromic X-linked intellectual disability; is a X-linked recessive disease; is a Macrocephaly
Evidence codes: ISO sequence orthology

Genes annotated directly (1):
- Brwd3 (bromodomain and WD repeat domain containing 3): ISO from CTD; ISO from OMIM; ISO from ClinVar PMID:17668385
